# dipeptidyl-peptidase activity

Organism: Candida albicans SC5314
Source: Gene Ontology annotations
Aspect: molecular function
Evidence codes: IBA biological aspect of ancestor

Catalysis of the hydrolysis of N-terminal dipeptides from a polypeptide chain.

Genes annotated directly (3):
- CAALFM_C603960WA (dipeptidyl-peptidase III): enables, IBA
- DAP2 (Dap2p): enables, IBA
- STE13 (Ste13p): enables, IBA

Identifier: GO:0008239
Parent terms: is a exopeptidase activity
